# B.arpaa

Organism: Caenorhabditis elegans
Source: WormBase anatomy annotations

post-embryonic cell of pedigree B.arpaa, only present in males.

Genes expressed here (1):
- lin-29 (C2H2-type domain-containing protein;Zinc finger transcription factor lin-29): WBPaper00003403

Identifier: WBbt:0007829
Parent terms: is a post-embryonic cell
